Kinase: LIMK1 (LIM domain kinase 1)
Species: Homo sapiens
Database: KEA3, Cheng.PPI library
Content: binding partners compiled by Cheng and colleagues

Interacting proteins (24):
- ABCA1 (ATP binding cassette subfamily A member 1)
- BMPR2 (bone morphogenetic protein receptor type 2)
- CDC42BPA (CDC42 binding protein kinase alpha)
- CDKN1C (cyclin dependent kinase inhibitor 1C)
- CFL1 (cofilin 1)
- CFL2 (cofilin 2)
- ELAVL1 (ELAV like RNA binding protein 1)
- H1-1 (H1.1 linker histone, cluster member)
- HSPA4 (heat shock protein family A (Hsp70) member 4)
- LATS1 (large tumor suppressor kinase 1)
- LIMK2 (LIM domain kinase 2)
- MAPK14 (mitogen-activated protein kinase 14)
- MAPKAPK2 (MAPK activated protein kinase 2)
- MMP14 (matrix metallopeptidase 14)
- NRG1 (neuregulin 1)
- PAK1 (p21 (RAC1) activated kinase 1)
- PAK2 (p21 (RAC1) activated kinase 2)
- PAK4 (p21 (RAC1) activated kinase 4)
- PRKACA (protein kinase cAMP-activated catalytic subunit alpha)
- PXN (paxillin)
- RLIM (ring finger protein, LIM domain interacting)
- ROCK1 (Rho associated coiled-coil containing protein kinase 1)
- SSH3 (slingshot protein phosphatase 3)
- YWHAZ (tyrosine 3-monooxygenase/tryptophan 5-monooxygenase activation protein zeta)
